bicarbonate binding
Rattus norvegicus, Gene Ontology annotations

Binding to bicarbonate ions (CHO3-).

Identifier: GO:0071890
Synonyms: CHO3- ion binding binding; hydrogencarbonate binding
Parent terms: is a anion binding
Aspect: molecular function
Evidence codes: IEA electronic annotation; ISO sequence orthology; ISS sequence or structural similarity

Genes annotated directly (1):
- Adcy10 (adenylate cyclase 10): enables, ISS; IEA; ISO
